# Ve-cad, Blood

Organism: Mus musculus
Source: singleCellBase
Tissue: Blood

Markers, PMID 30971824 (1):
- Cdh5 (cadherin 5)

Papers: The bone marrow microenvironment at single-cell resolution
